# muscle cell cellular homeostasis (GO:0046716)

Organism: Drosophila melanogaster
Source: FlyEnrichr library GO Biological Process GeneRIF
Set type: genes linked to the term through PubMed papers that mention both

Genes (11):
- 192347
- clu (clueless)
- Csk (C-terminal Src kinase)
- Fas2 (Fasciclin 2)
- foi (fear-of-intimacy)
- foxo (forkhead box, sub-group O)
- Marf (Mitochondrial assembly regulatory factor)
- MCU (Mitochondrial calcium uniporter)
- park (parkin)
- Pink1 (PTEN-induced putative kinase 1)
- TER94 (Transitional endoplasmic reticulum 94)
